# rno-miR-678

Organism: Rattus norvegicus
Source: miRDB v6.0
Method: targets predicted by MirTarget, scored from 50 to 100; a score above 80 is most likely real

Predicted targets, score 80 to 90 (4):
Bend6 Cbln2 Dapk1 Il17a
